GO term: microtubule-based process
Species: Candidozyma auris
Database: Gene Ontology annotations
Description: Any cellular process that depends upon or alters the microtubule cytoskeleton, that part of the cytoskeleton comprising microtubules and their associated proteins.
Identifier: GO:0007017
Parent terms: is a cellular process
Child terms with annotated genes: microtubule cytoskeleton organization (20); microtubule-based movement (26); microtubule organizing center organization (4); spindle elongation (5); spindle midzone assembly (2)
Aspect: biological process
Evidence codes: IEA electronic annotation

Genes annotated directly: acts upstream of or within, IEA (9):
B9J08_003220, B9J08_003859, CJI97_003320, CJI97_003295, B9J08_004499, CJI97_004953, B9J08_004318, B9J08_003245, CJI97_003932

Further genes annotated to more specific terms (36):
- B9J08_001297
- B9J08_000444
- CJI97_002549
- B9J08_000811
- CJI97_003106
- B9J08_000317
- B9J08_003034
- B9J08_002876
- B9J08_002008
- B9J08_000970
- B9J08_003988
- B9J08_000092
- B9J08_000822
- B9J08_004970
- CJI97_003901
- B9J08_003424
- B9J08_004086
- B9J08_005030
- B9J08_002064
- CJI97_005053
- B9J08_002503
- CJI97_000812
- B9J08_005130
- B9J08_002414
- B9J08_004078
- B9J08_002223
- CJI97_000317
- CJI97_005214
- B9J08_003387
- CJI97_004035
- CJI97_000097
- B9J08_004613
- B9J08_003828
- CJI97_004839
- CJI97_002199
- B9J08_002403
